L-methionine cycle
Saccharomyces cerevisiae S288C, Gene Ontology annotations

A cyclic series of interconversions involving S-adenosyl-L-homocysteine, L-homocysteine, L-methionine and S-adenosyl-L-methionine (SAM). Couples utilization of the methyl group of SAM with recycling of the homocysteinyl group and regeneration of L-methionine.

Identifier: GO:0033353
Synonyms: activated methyl cycle; S-adenosylmethionine cycle; SAM cycle
Parent terms: is a L-methionine metabolic process; is a modified amino acid metabolic process; is a purine ribonucleoside metabolic process; is a S-adenosylmethionine metabolic process; is a homocysteine metabolic process
Aspect: biological process
Evidence codes: IBA biological aspect of ancestor; IDA direct assay; IEA electronic annotation; IGI genetic interaction; IMP mutant phenotype; ISS sequence or structural similarity; RCA reviewed computational analysis

Genes annotated directly (9):
- ADI1 (acireductone dioxygenase (Ni2+-requiring)): involved in, IGI with UniProtKB:Q9BV57 PMID:15938715; IMP PMID:15938715; IMP PMID:18625006; IEA; 2 more
- MDE1 (methylthioribulose 1-phosphate dehydratase MDE1): involved in, IMP PMID:18625006; IEA; IBA
- MET6 (5-methyltetrahydropteroyltriglutamate-homocysteine S-methyltransferase): involved in, RCA
- MEU1 (S-methyl-5-thioadenosine phosphorylase): involved in, IDA PMID:14506228; IMP PMID:14506228; IMP PMID:18625006; IBA; 1 more
- MRI1 (S-methyl-5-thioribose-1-phosphate isomerase MRI1): involved in, IMP PMID:15215245; IMP PMID:18625006; IBA; IEA
- SAH1 (adenosylhomocysteinase): involved in, IMP PMID:18591246; IBA; RCA
- SAM1 (methionine adenosyltransferase SAM1): involved in, RCA
- SAM4 (S-adenosylmethionine-homocysteine S-methyltransferase SAM4): involved in, IDA PMID:14189892
- UTR4 (putative acireductone synthase UTR4): involved in, IMP PMID:18625006; IEA; IBA
